GO term: mitochondrial thiamine pyrophosphate transmembrane transport
Species: Schizosaccharomyces pombe
Database: Gene Ontology annotations
Description: The process in which thiamine pyrophosphate is transported across a mitochondrial membrane, into or out of the mitochondrion.
Identifier: GO:1990545
Parent terms: is a thiamine pyrophosphate transmembrane transport
Aspect: biological process
Evidence codes: ISS sequence or structural similarity

Genes annotated directly (1):
- SPOM_SPBC1604.04 (thiamine pyrophosphate transporter): involved in, ISS
